PMC7877185 F1
Homo sapiens, Enrichr library PFOCR Pathways 2023

Study: PMC7877185
Set type: genes read from a pathway figure of a published paper
Resource: https://pfocr.wikipathways.org/

Genes (13):
CYLD, E2F2, PTEN, CDK2, PCNA, CDK6, EGF, RRM2, E2F3, SKP2, IGF2, IRS1, MYC
